Set: Signaling by KIT in disease
Species: Homo sapiens
Database: Harmonizome dataset Reactome Pathways 2024
Link: https://reactome.org/PathwayBrowser/#/R-HSA-9669938
Set type: pathway
Association: protein-pathway associations from curated pathways
Measurement: association by literature curation

Genes (20):
- FYN (FYN proto-oncogene, Src family tyrosine kinase)
- GRB2 (growth factor receptor bound protein 2)
- HRAS (HRas proto-oncogene, GTPase)
- JAK2 (Janus kinase 2)
- KIT (KIT proto-oncogene, receptor tyrosine kinase)
- KRAS (KRas proto-oncogene, GTPase)
- LCK (LCK proto-oncogene, Src family tyrosine kinase)
- LYN (LYN proto-oncogene, Src family tyrosine kinase)
- NRAS (NRAS proto-oncogene, GTPase)
- PIK3CA (phosphatidylinositol-4,5-bisphosphate 3-kinase catalytic subunit alpha)
- PIK3R1 (phosphoinositide-3-kinase regulatory subunit 1)
- PIK3R2 (phosphoinositide-3-kinase regulatory subunit 2)
- PIK3R3 (phosphoinositide-3-kinase regulatory subunit 3)
- SOS1 (SOS Ras/Rac guanine nucleotide exchange factor 1)
- SRC (SRC proto-oncogene, non-receptor tyrosine kinase)
- STAT1 (signal transducer and activator of transcription 1)
- STAT3 (signal transducer and activator of transcription 3)
- STAT5A (signal transducer and activator of transcription 5A)
- STAT5B (signal transducer and activator of transcription 5B)
- YES1 (YES proto-oncogene 1, Src family tyrosine kinase)
